Compound: UK-500001
Species: Homo sapiens
Database: Probes & Drugs

Targets (3):
- PDE4D (phosphodiesterase 4D): biochemical pActivity 9.42
- PDE4B (phosphodiesterase 4B): biochemical pActivity 9.31
- PDE4A (phosphodiesterase 4A): inhibitor; drug target
